TG(20:5(5Z,8Z,11Z,14Z,17Z)/16:1(9Z)/22:6(4Z,7Z,10Z,13Z,16Z,19Z))
Homo sapiens, Harmonizome dataset HMDB Metabolites of Enzymes

Link: http://www.hmdb.ca/metabolites/HMDB55719
Set type: metabolite
Association: protein-metabolite associations by manual literature curation
Measurement: association by literature curation

Genes (34):
PNPLA3, DGAT2, LIPA, APOE, APOA4, MOGAT3, CEL, APOB, CPT1B, MTTP, PNPLA4, PNLIPRP2, LIPC, CD36, CES1, PNLIPRP1, MOGAT2, CPT2, APOC3, LPL, LIPG, DGAT1, SLC27A1, P4HB, MOGAT1,
PNLIP, PLB1, MGLL, APOA5, CETP, APOA1, LIPF, CPT1A, LIPE
